Compound: BS-181
Species: Homo sapiens
Database: DSigDB
Evidence: kinase inhibitor profiling, LINCS panel

Targets (14):
- CSNK1A1 (casein kinase 1 alpha 1): 7.6% of control activity at 10uM
- DYRK1B (dual specificity tyrosine phosphorylation regulated kinase 1B): 2.2% of control activity at 10uM
- PHKG2 (phosphorylase kinase catalytic subunit gamma 2): 13.0% of control activity at 10uM
- HIPK4 (homeodomain interacting protein kinase 4): 3.4% of control activity at 10uM
- DYRK1A (dual specificity tyrosine phosphorylation regulated kinase 1A): 1.6% of control activity at 10uM
- CLK2 (CDC like kinase 2): 2.0% of control activity at 10uM
- TTK (TTK protein kinase): 15.0% of control activity at 10uM
- CDK7 (cyclin dependent kinase 7): 0.4% of control activity at 10uM
- CLK4 (CDC like kinase 4): 3.6% of control activity at 10uM
- CSNK1A1L (casein kinase 1 alpha 1 like): 0.6% of control activity at 10uM
- CSNK1D (casein kinase 1 delta): 0.5% of control activity at 10uM
- CLK1 (CDC like kinase 1): 3.8% of control activity at 10uM
- CSNK1E (casein kinase 1 epsilon): 0.1% of control activity at 10uM
- STK33 (serine/threonine kinase 33): 13.0% of control activity at 10uM
